Relations of Homo sapiens ZNF526 in curated interaction databases, through Pathway Commons

ZNF526 interacts with AFF1 (IntAct/BioGRID) [PMID 26496610]; ATXN7L2 (BioGRID) [PMID 32296183]; BAHD1 (IntAct/BioGRID) [PMID 32296183]; BRAP (IntAct/BioGRID) [PMID 26496610]; BRD1 (BioGRID) [PMID 31753913]; C8orf33 (IntAct/BioGRID) [PMID 32296183]; CDC27 (IntAct/BioGRID) [PMID 26496610]; CRYZ (IntAct/BioGRID) [PMID 26496610]; CUL3 (BioGRID) [PMID 35563538]; DEPDC7 (IntAct/BioGRID) [PMID 26496610]; FAM161A (IntAct/BioGRID) [PMID 32296183]; FAM90A1 (IntAct/BioGRID) [PMID 32296183]; FARS2 (IntAct/BioGRID) [PMID 32296183]; GPATCH2L (IntAct/BioGRID) [PMID 32296183]; GRAP2 (IntAct/BioGRID) [PMID 27107012]; HNRNPK (IntAct/BioGRID) [PMID 32296183]; IL16 (IntAct/BioGRID) [PMID 32296183]; INO80B (IntAct/BioGRID) [PMID 32296183]; IQUB (IntAct/BioGRID) [PMID 32296183]; KAT5 (IntAct/BioGRID) [PMID 32296183]; LMO1 (IntAct/BioGRID) [PMID 32296183]; LMO3 (IntAct/BioGRID) [PMID 32296183]; LTBP2 (BioGRID) [PMID 33961781]; MAPRE3 (IntAct/BioGRID) [PMID 32296183]; MCU (IntAct/BioGRID) [PMID 26496610].
ZNF526 interacts with MLLT10 (IntAct/BioGRID) [PMID 26496610]; MRPL11 (IntAct/BioGRID) [PMID 32296183]; NCK2 (IntAct/BioGRID) [PMID 32296183]; NLN (IntAct/BioGRID) [PMID 26496610]; NME7 (IntAct/BioGRID) [PMID 32296183]; NOTCH2 (BioGRID) [PMID 33961781]; OVOL2 (IntAct/BioGRID) [PMID 32296183]; P4HA1 (IntAct/BioGRID) [PMID 26496610]; PADI6 (IntAct/BioGRID) [PMID 32296183]; PANK2 (IntAct/BioGRID) [PMID 26496610]; PBK (IntAct/BioGRID) [PMID 32296183]; PCGF6 (IntAct/BioGRID) [PMID 26496610]; PHF1 (IntAct/BioGRID) [PMID 32296183]; PIN1 (IntAct/BioGRID) [PMID 32296183]; PRKAB2 (IntAct/BioGRID) [PMID 32296183]; PRPF18 (IntAct/BioGRID) [PMID 32296183]; PSME3 (IntAct/BioGRID) [PMID 26496610]; RBM10 (IntAct/BioGRID) [PMID 32296183]; RPL14 (IntAct/BioGRID) [PMID 28514442]; RPL27A (BioGRID) [PMID 33961781]; SCNM1 (IntAct/BioGRID) [PMID 32296183]; SEPHS1 (IntAct/BioGRID) [PMID 32296183]; SLC12A9 (IntAct/BioGRID) [PMID 26496610]; SPANXN2 (IntAct/BioGRID) [PMID 32296183]; STX3 (IntAct/BioGRID) [PMID 26496610].
ZNF526 interacts with SYCE1L (BioGRID) [PMID 32296183]; TCEA2 (IntAct/BioGRID) [PMID 32296183]; THAP1 (IntAct/BioGRID) [PMID 32296183]; THAP12 (IntAct/BioGRID) [PMID 32296183, 33961781]; TMSB4X (IntAct/BioGRID) [PMID 26496610]; TRIM41 (IntAct/BioGRID) [PMID 32296183]; U2AF2 (IntAct/BioGRID) [PMID 32296183]; VAMP4 (IntAct/BioGRID) [PMID 26496610]; VCX2 (BioGRID) [PMID 32296183]; VIRMA (BioGRID) [PMID 29507755]; YJU2 (IntAct/BioGRID) [PMID 32296183]; YTHDC1 (BioGRID) [PMID 34048709]; ZBTB24 (IntAct/BioGRID) [PMID 32296183]; ZFP91 (BioGRID) [PMID 32296183]; ZNF124 (IntAct/BioGRID) [PMID 32296183]; ZNF264 (IntAct/BioGRID) [PMID 32296183]; ZNF408 (IntAct/BioGRID) [PMID 32296183]; ZNF438 (IntAct/BioGRID) [PMID 32296183]; ZNF497 (IntAct/BioGRID) [PMID 32296183]; ZNF524 (IntAct/BioGRID) [PMID 32296183]; ZNF574 (IntAct/BioGRID) [PMID 26496610]; ZNF575 (IntAct/BioGRID) [PMID 32296183]; ZNF578 (IntAct/BioGRID) [PMID 32296183]; ZNF696 (IntAct/BioGRID) [PMID 32296183]; ZNF76 (IntAct/BioGRID) [PMID 32296183].
ZNF526 interacts with ZNF774 (IntAct/BioGRID) [PMID 32296183]; ZNF792 (IntAct/BioGRID) [PMID 32296183]; ZNF835 (IntAct/BioGRID) [PMID 32296183]; ZNF837 (IntAct/BioGRID) [PMID 32296183].